# oxidoreductase

Organism: Homo sapiens
Source: Harmonizome dataset GeneRIF Biological Term Annotations
Set type: biological term
Association: gene-biological term associations from literature-supported statements describing functions of genes
Measurement: association by literature curation

Genes (59):
- WWOX (WW domain containing oxidoreductase)
- PARK7 (Parkinsonism associated deglycase)
- MIR214 (microRNA 214)
- HSD11B1 (hydroxysteroid 11-beta dehydrogenase 1)
- SOD2 (superoxide dismutase 2)
- TP53 (tumor protein p53)
- NDUFAF1 (NADH:ubiquinone oxidoreductase complex assembly factor 1)
- GZMA (granzyme A)
- CYP17A1 (cytochrome P450 family 17 subfamily A member 1)
- NDUFB2 (NADH:ubiquinone oxidoreductase subunit B2)
- BTN1A1 (butyrophilin subfamily 1 member A1)
- CYP1A2 (cytochrome P450 family 1 subfamily A member 2)
- XDH (xanthine dehydrogenase)
- PDIA3 (protein disulfide isomerase family A member 3)
- MYO18A (myosin XVIIIA)
- CD1D (CD1d molecule)
- CYP2C19 (cytochrome P450 family 2 subfamily C member 19)
- POR (cytochrome p450 oxidoreductase)
- EZR (ezrin)
- CYB5A (cytochrome b5 type A)
- HMOX1 (heme oxygenase 1)
- CALR (calreticulin)
- TXNDC17 (thioredoxin domain containing 17)
- CCDC80 (coiled-coil domain containing 80)
- HSPA1A (heat shock protein family A (Hsp70) member 1A)
- SRPX (sushi repeat containing protein X-linked)
- CYP19A1 (cytochrome P450 family 19 subfamily A member 1)
- SELENOH (selenoprotein H)
- ELANE (elastase, neutrophil expressed)
- ING1 (inhibitor of growth family member 1)
- MDM2 (MDM2 proto-oncogene)
- MUC5AC (mucin 5AC, oligomeric mucus/gel-forming)
- AIFM3 (AIF family member 3)
- AIFM1 (apoptosis inducing factor mitochondria associated 1)
- CANX (calnexin)
- NQO1 (NAD(P)H quinone dehydrogenase 1)
- CBS (cystathionine beta-synthase)
- NOX4 (NADPH oxidase 4)
- PDIA4 (protein disulfide isomerase family A member 4)
- SQOR (sulfide quinone oxidoreductase)
- STEAP3 (STEAP3 metalloreductase)
- CABP1 (calcium binding protein 1)
- F3 (coagulation factor III, tissue factor)
- NFE2L2 (NFE2 like bZIP transcription factor 2)
- ERBB4 (erb-b2 receptor tyrosine kinase 4)
- MGMT (O-6-methylguanine-DNA methyltransferase)
- TYR (tyrosinase)
- CDKN2A (cyclin dependent kinase inhibitor 2A)
- TXNRD1 (thioredoxin reductase 1)
- GSTP1 (glutathione S-transferase pi 1)
- CYP1A1 (cytochrome P450 family 1 subfamily A member 1)
- CABP5 (calcium binding protein 5)
- VKORC1 (vitamin K epoxide reductase complex subunit 1)
- GSTA3 (glutathione S-transferase alpha 3)
- TG (thyroglobulin)
- NOS3 (nitric oxide synthase 3)
- STUB1 (STIP1 homology and U-box containing protein 1)
- SRPX2 (sushi repeat containing protein X-linked 2)
- MAPT (microtubule associated protein tau)
